microRNA set: Acute Cerebral Ischemia
Species: Homo sapiens
Database: miEAA, HMDD precursor

microRNAs (1):
hsa-mir-210
